pde3a
Homo sapiens, Harmonizome dataset GeneRIF Biological Term Annotations

phosphodiesterase 3A, cGMP-inhibited. This gene encodes a member of the cGMP-inhibited cyclic nucleotide phosphodiesterase (cGI-PDE) family. cGI-PDE enzymes hydrolyze both cAMP and cGMP, and play critical roles in many cellular processes by regulating the amplitude and duration of intracellular cyclic nucleotide signals. The encoded protein mediates platelet aggregation and also plays important roles in cardiovascular function by regulating vascular smooth muscle contraction and relaxation. Inhibitors of the encoded protein may be effective in treating congestive heart failure. Alternatively spliced transcript variants encoding multiple isoforms have been observed for this gene. [provided by RefSeq, Sep 2011] (NCBI Entrez Gene Database, 5139)

Set type: biological term
Association: gene-biological term associations from literature-supported statements describing functions of genes
Measurement: association by literature curation

Genes (4):
CFTR PDE1C PDE2A PDE3A
